# positive regulation of rRNA processing

Organism: Bos taurus
Source: Gene Ontology annotations
Aspect: biological process
Evidence codes: IBA biological aspect of ancestor; IEA electronic annotation; ISS sequence or structural similarity

Any process that activates or increases the frequency, rate or extent of rRNA processing.

Genes annotated directly (1):
- WDR75 (WD repeat domain 75): involved in, IBA

Genes annotated directly: involved in, IEA (5):
- HEATR1 (HEAT repeat containing 1)
- RIOK1 (RIO kinase 1)
- RIOK2 (RIO kinase 2)
- UTP15 (UTP15 small subunit processome component)
- WDR43 (WD repeat domain 43)

Genes annotated directly: involved in, ISS (4):
- BUD23 (BUD23 rRNA methyltransferase and ribosome maturation factor)
- DIMT1 (DIM1 rRNA methyltransferase and ribosome maturation factor)
- SIRT7 (sirtuin 7)
- TRMT112 (tRNA methyltransferase activator subunit 11-2)

Identifier: GO:2000234
Parent terms: is a positive regulation of RNA metabolic process; is a regulation of rRNA processing
Regulates: positively regulates rRNA processing
